atherosclerosis; cardiovascular diseases
Homo sapiens, Harmonizome dataset GAD Gene-Disease Associations

disease cluster belonging to disease group cardiovascular (Genetic Association Database)

Set type: disease
Association: gene-disease associations curated from genetic association studies
Measurement: genetic association by data aggregation from genome-wide association and other genetic association studies

Genes (7):
- CYBA (cytochrome b-245 alpha chain)
- IL6 (interleukin 6)
- LDLR (low density lipoprotein receptor)
- MTTP (microsomal triglyceride transfer protein)
- PAFAH1B1 (platelet activating factor acetylhydrolase 1b regulatory subunit 1)
- PPARG (peroxisome proliferator activated receptor gamma)
- TNF (tumor necrosis factor)
